Set: TBPL1
Species: Homo sapiens
Database: Harmonizome dataset Pathway Commons Protein-Protein Interactions
Description: TBP-like 1. This gene encodes a member of the TATA box-binding protein family. TATA box-binding proteins play a critical role in transcription by RNA polymerase II as components of the transcription factor IID (TFIID) complex. The encoded protein does not bind to the TATA box and initiates transcription from TATA-less promoters. This gene plays a critical role in spermatogenesis, and single nucleotide polymorphisms in this gene may be associated with male infertility. Alternatively spliced transcript variants have been observed for this gene, and a pseudogene of this gene is located on the long arm of chromosome 3. [provided by RefSeq, Nov 2011] (NCBI Entrez Gene Database, 9519)
Link: http://www.ncbi.nlm.nih.gov/gene/9519
Set type: interacting protein
Association: protein-protein associations from low-throughput or high-throughput protein-protein interaction data
Measurement: association by data aggregation

Genes (28):
- HSPA9 (heat shock protein family A (Hsp70) member 9)
- ELAVL1 (ELAV like RNA binding protein 1)
- RAB35 (RAB35, member RAS oncogene family)
- UBC (ubiquitin C)
- GTF2A2 (general transcription factor IIA subunit 2)
- PLIN3 (perilipin 3)
- GTF2A1 (general transcription factor IIA subunit 1)
- RPL10 (ribosomal protein L10)
- TBP (TATA-box binding protein)
- HNF1A (HNF1 homeobox A)
- NF1 (neurofibromin 1)
- TAF6 (TATA-box binding protein associated factor 6)
- SLC35F6 (solute carrier family 35 member F6)
- TERF1 (telomeric repeat binding factor 1)
- TAF5 (TATA-box binding protein associated factor 5)
- NDUFA6 (NADH:ubiquinone oxidoreductase subunit A6)
- ABCF3 (ATP binding cassette subfamily F member 3)
- PTCD3 (pentatricopeptide repeat domain 3)
- PRNP (prion protein (Kanno blood group))
- IRAK4 (interleukin 1 receptor associated kinase 4)
- TAF4 (TATA-box binding protein associated factor 4)
- TERF2 (telomeric repeat binding factor 2)
- TBPL2 (TATA-box binding protein like 2)
- PMVK (phosphomevalonate kinase)
- TAF1 (TATA-box binding protein associated factor 1)
- APP (amyloid beta precursor protein)
- TAF1L (TATA-box binding protein associated factor 1 like)
- GTF2B (general transcription factor IIB)
